CDP-diacylglycerol-glycerol-3-phosphate 3-phosphatidyltransferase activity
Gallus gallus, Gene Ontology annotations

Catalysis of the reaction: sn-glycerol 3-phosphate + CDP-diacylglycerol = 3-(3-sn-phosphatidyl)-sn-glycerol 1-phosphate + CMP + H+.

Identifier: GO:0008444
Parent terms: is a CDP-alcohol phosphatidyltransferase activity
Aspect: molecular function
Evidence codes: IEA electronic annotation

Genes annotated directly (1):
- PGS1 (phosphatidylglycerophosphate synthase 1): enables, IEA
